Organism: Homo sapiens
Source: miEAA, NPInter mature

microRNAs (16):
hsa-miR-3118 hsa-miR-196b-3p hsa-miR-506-3p hsa-miR-330-3p hsa-miR-381-3p hsa-miR-1306-3p hsa-miR-370-3p hsa-miR-103a-2-5p hsa-miR-186-3p hsa-miR-296-3p hsa-miR-613 hsa-miR-134-5p hsa-miR-326 hsa-miR-493-5p hsa-miR-877-3p hsa-miR-300

microRNA set: SLC35C2
